# anthranilate phosphoribosyltransferase activity

Organism: Saccharomyces cerevisiae S288C
Source: Gene Ontology annotations
Aspect: molecular function
Evidence codes: IDA direct assay; IEA electronic annotation; RCA reviewed computational analysis

Catalysis of the reaction: N-(5-phospho-beta-D-ribosyl)anthranilate + diphosphate = 5-phospho-alpha-D-ribose 1-diphosphate + anthranilate.

Genes annotated directly (1):
- TRP4 (anthranilate phosphoribosyltransferase): enables, IDA PMID:2428012; IEA; RCA (part of chorismate metabolic process; occurs in cytosol; has input anthranilate; has input 5-O-phosphonato-alpha-D-ribofuranosyl diphosphate(5-); has output N-(5-phosphonato-beta-D-ribosyl)anthranilate); RCA (part of aromatic amino acid biosynthetic process; occurs in cytosol; has input anthranilate; has input 5-O-phosphonato-alpha-D-ribofuranosyl diphosphate(5-); has output N-(5-phosphonato-beta-D-ribosyl)anthranilate); 1 more

Identifier: GO:0004048
Parent terms: is a pentosyltransferase activity
